Organism: Homo sapiens
Source: ChEA3 tissue library, endocrine glands
Content: genes co-expressed with the factor in samples of this tissue

Co-expressed genes (300):
LYLDT1, RP11-221H10.2, IL17B, BHMT, RP11-400K9.1, OR6R2P, RP11-70F11.2, MEIOSIN, EGLN3P1, NR1I2, KICS2, NDST4, RP11-166N6.1, FCF1P3, CTRB1, RPL32P34, RP5-1198O20.5, AC109829.2, RP11-462D18.2, TBCAP2, CH17-39B16.1, RPL3P13, OR2H1, POU5F1P2, TMEM256P2,
RPL23AP23, AC005102.1, RHOXF1P2, MTCO3P11, RPSAP33, SYCN, RPS15AP6, RP11-218F4.2, RP11-413E6.11, CLEC20A, RP11-615I16.1, RPL10AP5, RP11-498M14.2, RPL23AP49, RPL36AP53, ARID3C, RP11-963H1.1, FMO8P, RP11-451M19.2, ZNF72BP, RP11-578F21.3, TRGV7, RPL21P66, RP11-298A10.1, MED28P4,
OSTCP5, RPL7AP3, RPS3AP50, PYY, RP11-224O19.5, USP12PX, RPS3AP40, AC055733.1, RP11-1217F2.1, CTB-31N19.4, PDCD5P2, RPL36AP29, RP11-430C1.2, RPS3AP30, RPL23AP88, ELOCP2, ZBTB8OSP1, RP11-61F5.1, HSPE1P23, OR13I1P, ANKRD13C-DT, OR1J1, RP5-849L7.1, CTC-432M15.3, RP11-453D16.1,
RP11-432B6.1, RP11-147I11.1, RPL12P5, RPS3AP42, RP11-136H13.2, HNRNPA3P11, RPS27P20, RPL7P55, RP11-484D4.3, RP3-461P17.6, RP11-219H23.1, RPL23AP27, HIGD1AP14, RP11-4M23.7, AHCYP3, SNRPCP6, CTC-425K20.1, AP1B1P1, RP11-182I10.1, RPL23P10, AC007390.4, KLB, RP11-293D9.2, ITPRIPL1, RP11-616L12.4,
HIGD1AP3, DMBT1L1, RP11-163E9.1, PSMC1P6, RP1-212G6.4, RPS3AP43, RP11-45P15.2, SPCS2P3, SNRPGP5, RP11-560I19.2, RP11-267M23.6, RP11-552E4.2, MTND5P21, STARD6, RP11-561N12.2, RP11-106J23.1, RPL30P3, TRMT112P6, PRAMEF17, RP11-141C7.3, RP11-337C18.4, GJA6P, KCNMB3P1, NPM1P31, EBLN2,
CTD-2299E8.1, BCRP4, STK33P1, FAM27D1, CLEC18C, MTND6P19, RP11-72H11.1, RPS20P1, AC024937.6, RP11-478C6.5, TMPRSS12, PGAM1P10, RP11-568J23.1, RP3-522P13.1, RP11-321A17.3, RP11-374M1.10, HMGN2P41, RAD51AP1P1, RPLP2P1, CICP18, BCAP31P1, RP1-249H1.3, RP11-98E6.1, RP3-509I19.6, RP11-350G24.2,
ZAR1L, RP11-428L21.2, RPL30P14, HNRNPCP8, RP3-406A7.5, RSL24D1P11, RPL35P4, CETN4P, RPL21P136, AC092798.2, AC008810.1, AL135745.1, RPSAP55, MEIG1, CCDC77, RP11-548K12.6, RAB11AP1, RP11-483K5.2, SLC22A13, SDR16C6P, MTND5P14, ACTG1P22, RP11-18B16.1, RP11-216N21.1, RP11-574M7.2,
RP11-423E7.1, RP11-386M24.4, GRB14, LCA5L, COXFA4, RPL21P40, HMGB1P26, RUNX1T1, RPL26P31, OR7E162P, RP1-95L4.3, HMGB1P18, RPL5P14, RP11-522B15.1, RPL15P21, METTL21A, MED28P8, CTD-2315A10.1, LSM3P5, NMUR1, ZNF581, ANKRD7, RPSAP57, CTB-47B11.1, CFAP251,
SACK1E, RP11-572F4.1, AC104634.3, RP11-1109M24.13, RP11-481A20.10, LAPTM4BP1, RP4-800M22.1, SYT2, AL022237.3, NPAP1, SMDT1, AL365202.1, AC007383.6, RPL23AP67, RP13-128O4.3, TEX264, TPRX1, BUB1B, RPL18P11, ATP6AP1L, RPSAP25, AC009502.1, VN2R10P, GEMIN8, RPL21P122,
OR8S1, TRIM74, PCDHB11, AC016142.1, AC104981.1, AL133335.1, RP11-566K19.12, RPL23AP60, AL137860.1, PTGES3P1, HK2P1, FAM124B, RPL9P18, COX6B2, PDCD4, RP11-114M5.3, DZANK1, MCFD2P1, APOC4, RPL5P32, RGR, MRPL50P4, RP1-273G13.1, AF196972.4, AC009414.1,
CARM1LP, RP11-364B14.3, AGBL4, CCDC127, RP11-198M15.1, STAG3L2, ZNF514, RP11-364B6.2, AP000349.1, AP000349.2, CFL1P4, ARL17B, RP11-360D2.2, VN1R2, TTLL2, RPL21P42, KCNJ15, LCN15, MARCHF6, RP11-480G7.2, KAT7, BCKDHB, R3HDM2P2, RP11-368M16.3, DHH,
GYPE, CTC-329H14.1, CBX3P2, ZBED11, HIF3A, CSRNP2, KLHL1, RP11-1415C14.4, PAGE4, DZIP3, KCNH6, RPL6P8, CA1, CTD-3214H19.12, AC066615.1, TUBB3P1, NARF, AP000620.1, LMOD3, RP11-392P7.1, SLC28A2, AIRE, RP11-362F19.2, PDE6C, KRIT1

Transcription factor: ZNF630 (zinc finger protein 630)
